# GOMF_DNA_ENDONUCLEASE_ACTIVITY

Organism: Mus musculus
Source: MSigDB 2026.2.Mm, GO molecular function

DNA endonuclease activity

Members (63):
Alkbh1, Ankle1, Apex1, Apex2, Aplf, Aste1, Bivm, Dclre1c, Dffb, Dicer1, Dna2, Dnase1, Dnase1l1, Dnase1l2, Dnase1l3, Dnase2a, Dnase2b, Eme1, Eme2, Endog, Endov, Ercc1, Ercc4, Ercc5, Exo1,
Exog, Fan1, Fen1, Gen1, Hmga1, Hmga2, Mgme1, Mlh1, Mre11a, Mus81, N4bp2, Neil1, Neil2, Neil3, Nme1, Nthl1, Ogg1, Pms2, Polb, Ptbp1, Rad50, Rad51c, Rag1, Rbbp8, Rps3,
Setmar, Slx1b, Snd1, Spo11, Tatdn1, Tatdn3, Uchl3, Xrcc1, Xrcc3, Xrcc4, Xrcc5, Xrcc6, Zranb3

Exact source: GO:0004520
